Disease: maturity-onset diabetes of the young type 7
Species: Homo sapiens
Database: Rat Genome Database disease ontology annotations
Description: A maturity-onset diabetes of the young that has material basis in heterozygous mutation in the KLF11 gene on chromosome 2p25.
Identifier: DOID:0111106
Synonyms: MODY7
Parent terms: is a maturity-onset diabetes of the young
Evidence codes: EXP inferred from experiment; IAGP association of genotype and phenotype

Genes annotated directly (1):
- KLF11 (KLF transcription factor 11): EXP from CTD; IAGP from ClinVar; IAGP from OMIM; 5 more
